# Achromatopsia 1

Organism: Homo sapiens
Source: Rat Genome Database disease ontology annotations
Evidence codes: IAGP association of genotype and phenotype; IMP mutant phenotype; ISO sequence orthology

Genes annotated directly (4):
- GNAT2 (G protein subunit alpha transducin 2): IAGP from ClinVar PMID:12077706
- CNGA3 (cyclic nucleotide gated channel subunit alpha 3): IAGP from ClinVar PMID:11536077; IAGP PMID:18521937
- CNGB3 (cyclic nucleotide gated channel subunit beta 3): IAGP from ClinVar PMID:15712225; IAGP PMID:17265047; IAGP from ClinVar PMID:25741868; 2 more | treatment, IMP PMID:21576125
- PDE6C (phosphodiesterase 6C): IAGP from ClinVar PMID:25741868; IAGP from ClinVar PMID:28492532

Identifier: DOID:9003656
Synonyms: Rod monochromacy; Rod monochromatism
Parent terms: is a achromatopsia
